PROTAC CDK2/9 Degrader-1
Homo sapiens, Probes & Drugs

Targets (4):
- CCNT1 (cyclin T1): cellular pActivity 7.84
- CDK9 (cyclin dependent kinase 9): cellular pActivity 7.66
- CCNA2 (cyclin A2): cellular pActivity 8.13
- CDK2 (cyclin dependent kinase 2): cellular pActivity 7.67
